# MYOD1 (myogenic differentiation 1) (part 2 of 5)

Organism: Homo sapiens
Source: UniBind robust binding sites
Method: ChIP-seq peaks with a well-placed motif match, within 1000 bases of a transcription start site; from most of the collection's experiments

Genes with a site, most supported first, continued:
MIR4531 AC005757.1 TRAPPC6A BLOC1S3 CKM PPP1R13L ERCC1 DMWD PPP5D1P CALM3 DACT3 DACT3-AS1 AC008635.1 SLC1A5 MIR3190 MIR3191 EHD2 LIG1 ZSWIM9 KDELR1 MAMSTR PLEKHA4 SNRNP70 LIN7B PPFIA3
HRC FCGRT FUZ PTOV1 PTOV1-AS1 TBC1D17 AKT1S1 IL4I1 ATF5 NUP62 NR1H2 MYBPC2 LOC105372441 CLDND2 ENSG00000269403 ENSG00000269388 LINC01530 SPACA6 ZNF649 ZNF321P ZNF160 ZNF761 TPM3P9 ZNF331 MYADM
PRKCG CACNG6 DNAAF3-AS1 AC020922.4 SBK2 ZNF524 FIZ1 U2AF2 LINC01864 ZFP28 ZFP28-DT ZNF470 ZNF470-DT PEG3 ZNF772 ENSG00000268163 ENSG00000268266 RPS5 ENSG00000233684 AC144450.1 ENSG00000288786 ENSG00000289136 ALLC RSAD2 CMPK2
ENSG00000223884 ID2 ID2-AS1 AC093904.1 LOC105373418 ENSG00000243491 RRM2 HPCAL1 SNORA80B KCNF1 SLC66A3 ENSG00000230952 GREB1 MIR4429 LPIN1 AC012456.2 AC009486.1 AC068286.1 LOC105373440 MYCNUT RN7SL104P AC010745.2 KCNS3 TTC32 ENSG00000271991
LDAH ENSG00000235497 ENSG00000224361 ENSG00000279526 TP53I3 ITSN2 DNMT3A ASXL2 OTOF TRIM54 NRBP1 CCDC121 GPN1 MRPL33 FOSL2-AS1 RNA5SP89 CLIP4 ALK YPEL5 SLC30A6 SLC30A6-DT BIRC6 LOC100271832 LTBP1 ENSG00000119812
FEZ2 EIF2AK2 PIRAT1 RMDN2 HNRNPLL SOS1 ENSG00000227028 RNU4-63P COX7A2L OXER1 ENSG00000289082 DYNC2LI1 PREPL CAMKMT LOC124907760 SIX2 SOCS5 ENSG00000222005 SPTBN1 RTN4 PPP4R3B PPP4R3B-DT CCDC85A VRK2 AC068193.1
RNA5SP94 AC007100.1 ENSG00000289247 AC092155.1 UGP2 ENSG00000289943 VPS54 AFTPH ENSG00000260101 MIR4434 SERTAD2 SLC1A4 CEP68 LINC02245 LOC105369167 LINC03050 CNRIP1 APLF FBXO48 AC016700.3 PCYOX1 AC022201.2 PAIP2B CYP26B1 SPR
PRADC1 CCT7 TET3 MTHFD2 AC073263.2 MRPL53 LOXL3 TACR1 DNAH6 ENSG00000213400 TGOLN2 ENSG00000290110 GGCX VAMP8 VAMP5 RNU1-38P ENSG00000229498 POLR1A PTCD3 REEP1 RNF103 MIR4780 FAHD2A ENSG00000248821 TMEM127
ARID5A FAM178B ACTR1B LOC124900516 MITD1 MRPL30 TXNDC9 EIF5B ENSG00000230140 IL1R1 TGFBRAP1 AC108463.2 POLR1B AC012442.2 SLC20A1 ENSG00000237753 LOC124907871 IL37 ENSG00000231292 LINC01191 STEAP3 DBI C2orf76 TMEM177 RALB
AC010976.1 SFT2D3 POLR2D ENSG00000229758 VMA22 IMP4 LYPD1 NCKAP5 AC068492.1 CXCR4 QTMAN ZEB2 ZEB2-AS1 ENSG00000275372 LINC01911 AC018678.1 MMADHC MMADHC-DT AC104777.1 NEB ARL6IP6 NR4A2 ERMN PKP4 CCDC148
AC005042.2 TANC1 AC008063.2 FIGN AC019197.1 COBLL1 CSRNP3 ENSG00000213160 ENSG00000213981 ERICH2 ENSG00000234350 GORASP2 TLK1 RPS15P4 SLC25A12 ITGA6 AC078883.2 RAPGEF4 RAPGEF4-AS1 MAP3K20 LINC01960 OLA1 SP9 CIRSR SCRN3
GPR155 ENSG00000226853 AC010894.3 MIR1246 AC074286.1 IFT70B IFT70A PRKRA PJVK CCDC141 NUP35 AC093639.2 OSGEPL1 OSGEPL1-AS1 INPP1 NAB1 AC006460.2 STAT1 MYO1B MYO1B-AS1 ENSG00000233766 CAVIN2 TMEFF2 DNAH7 STK17B
GTF3C3 PGAP1 PLCL1 LINC01923 C2orf69 LOC101927687 ENSG00000287299 KCTD18 CLK1 CFLAR CFLAR-AS1 CDK15 PARD3B ENSG00000225216 PPIAP68 ENSG00000227946 INO80D ZDBF2 KLF7 AC007879.2 CCNYL1 LOC100420775 ERBB4 IKZF2 AC079610.1
VWC2L BARD1 FN1 ENSG00000230695 XRCC5 AC098820.3 TNS1 GPBAR1 CTDSP1 PLCD4 RNF25 STK36 MIR9500 PRKAG3 ABCB6 ENSG00000284820 TUBA4A TUBA4B MIR153-1 DES SPEG GMPPA ASIC4 CT75 RNF228
ACSL3 DOCK10 ENSG00000279015 AC062015.1 DNER SP110 SP100 COPS7B PDE6D ENSG00000230122 ENSG00000237126 GIGYF2 AC006037.1 ENSG00000280744 ASB18 IFT54 AC023787.2 HDLBP SEPTIN2 SOX12 NRSN2-AS1 NRSN2 FAM110A SNPH ENSG00000280162
FKBP1A ENSG00000274322 MIR6869 NOP56 MIR1292 ENSG00000241690 C20orf141 DDRGK1 SLC4A11 AL109976.1 ADAM33 CDC25B CENPB LINC01730 SMOX SLC23A2 CDS2 GPCPD1 FERMT1 AL050403.2 AL158042.1 AL161938.1 BTBD3-AS1 FLRT3 MACROD2-IT1
DSTN RRBP1 ZNF133 LINC00652 LCDR SLC24A3 SLC24A3-AS1 RIN2 RPL12P12 NAA20 RN7SL690P KIZ LINC03125 NXT1 GZF1 AL121894.2 PYGB ABHD12 GINS1 HM13-IT1 HM13-AS1 ID1 ENSG00000289875 ABALON MYLK2
AL049539.1 MAPRE1 PUDPP3 ENSG00000228958 EIF2S2 GGT7 TRPC4AP SCAND1 TGIF2 TGIF2-RAB5IF DSN1 RBL1 AL136172.1 RPL7AP14 TTI1 RPRD1B AL391095.3 ZHX3 AL049812.2 OSER1 OSER1-DT HNF4A-AS1 CCN5 PABPC1L AL021578.1
PIGT DNTTIP1 WFDC3 TNNC2 ACOT8 ZSWIM3 PCIF1 ELMO2 MKRN7P OCSTAMP SLC2A10 LOC100131496 ZMYND8 ENSG00000289848 AL354813.1 LOC105372640 AL121888.2 AL049541.1 ARFGEF2 KCNB1 AL161937.1 LINC01275 CEBPB-AS1 LINC01270 DPM1
MOCS3 ZNF217 ZBP1 CIMIP1 VAPB APCDD1L-DT GNAS AL160410.1 PHACTR3 PPP1R3D FAM217B CDH4-AS2 CDH4-AS1 DIDO1 AL096828.5 YTHDF1 PTK6 HSPA13 ENSG00000288536 JAM2 AP001442.1 AP001595.2 CYYR1-AS1 ADAMTS5 ENSG00000156273
SCAF4 MIS18A CFAP298 CFAP298-TCP10L SYNJ1 PAXBP1-AS1 IFNAR2 IFNAR2-IL10RB DONSON ITSN1 ENSG00000237945 ENSG00000288711 ENSG00000159216 ATP5MFP1 CLDN14-AS1 ENSG00000289221 RNA5SP491 HLCS HLCS-AS1 TTC3 DSCR9 RPSAP64 SNORA62 ENSG00000288266 ENSG00000232608
AP001619.1 UMODL1-AS1 RNA5SP492 PDE9A HSF2BP RRP1B RNU6-1150P ITGB2 SSR4P1 ADARB1 ENSG00000288842 COL18A1-AS2 COL18A1-AS1 AJ011931.2 LOC101928796 PRMT2 ENSG00000253691 TMEM121B LINC01664 CECR3 CECR2 ENSG00000228045 SLC25A18 BCL2L13 TUBA8
CLDN5 TXNRD2 COMT MIR1286 KLHL22 CRKL LINC01637 IGLVI-63 IGLV6-57 IGLV11-55 IGLV1-51 IGLV1-47 IGLV7-46 IGLV5-45 ENSG00000253889 IGLJ5 ZNF70 ADORA2A BCRP3 ENSG00000284233 KIAA1671 AL022323.2 KIAA1671-AS1 MYO18B HPS4
SRRD ENSG00000226912 Z99774.1 MIATNB ENSG00000276991 LOC105372980 ENSG00000289489 ENSG00000227838 PITPNB ZNRF3 ZNRF3-AS1 AL021393.1 RASL10A ZMAT5 UQCR10 LOC105372988 CASTOR1 GAL3ST1 PES1 TCN2 SLC35E4 SMTN AC005005.3 DRG1 EIF4ENIF1
AL096701.4 PISD YWHAH FBXO7 ENSG00000236054 LARGE1 Z82244.2 HMOX1 MB APOL6 APOL2 Z82215.1 EIF3D LOC100500719 AL022313.4 MPST TST MFNG GGA1 LGALS1 CBY1 FAM227A AL021707.3 AL021707.5 NPTXR
CBX6 PDGFB SNORD83B ATF4 SACK1F ADSL ENSG00000284431 MCHR1 L3MBTL2 ENSG00000235513 RANGAP1 CSDC2 LOC105373044 SREBF2 ENSG00000184068 POLDIP3 Z93241.1 RNU12 CYB5R3 ARFGAP3 PACSIN2 SAMM50 PRR5 PRR5-ARHGAP8 NUP50
NUP50-DT MIR1249 Z95331.1 ATXN10 LINC00898 EPIC1 ENSG00000273137 TUBGCP6 ENSG00000288871 LINC01266 LMCD1 ENSG00000227110 MTMR14 OGG1 TTLL3 CRELD1 VGLL4 AC022001.3 TSEN2 MKRN2OS HDAC11 HDAC11-AS1 ENSG00000228242 MRPS25 RBSN
ENSG00000289750 CAPN7 COL6A4P1 SH3BP5-AS1 AC027129.1 HACL1 BTD GALNT15 AC090948.2 ZNF385D-AS2 C11orf98P3 ENSG00000223791 RARB CMC1 RBMS3 RBMS3-AS3 TGFBR2 OSBPL10 ZNF860 CMTM7 CRTAP ARPP21 LRRFIP2 ENSG00000290046 ACAA1
MYD88 LOC105377035 SLC25A38 AC104850.2 AC099332.1 CTNNB1 ULK4 CCK AC018358.1 KLHL40 AC006058.3 CXCR6 CCRL2 SETD2 ENSG00000227398 PTPN23 PTPN23-DT MIR1226 MAP4 CDC25A ENSG00000228350 DALRD3 NDUFAF3 USP4 GPX1
DAG1 SEMA3F LINC03143 AC096920.1 ABHD14A-ACY1 ABHD14A ABHD14B ACY1 POC1A ENSG00000242849 DNAH1 PHF7 BAP1 GNL3 PBRM1 GLT8D1 SPCS1 ENSG00000243696 MUSTN1 SFMBT1 ENSG00000280417 SELENOK ERC2-IT1 TASOR ENSG00000174840
AC092418.2 DNASE1L3 KCTD6 AC116036.2 PTPRG PRICKLE2 ADAMTS9 TMF1 LMOD3 FOXP1 LINC00877 PDZRN3 ENPP7P2 GBE1 CADM2 LINC00506 CGGBP1 ZNF654 LOC128031834 EPHA3 PROS1 ARL13B ENSG00000184220 TBC1D23 AC129803.1
TMEM45A ENSG00000232830 SENP7 DUBR NECTIN3 ENSG00000242242 PHLDB2 AC117509.1 TAGLN3 ZBTB20 AC026341.1 ENSG00000288896 IGSF11 RABL3 GTF2E1 POLQ SEMA5B MYLK KALRN ENSG00000244286 7SK SLC12A8 LINC02614 TPRA1 ACAD9
ACAD9-DT TMCC1 AC130888.1 PIK3R4 ATP2C1 TMEM108 TOPBP1 ENSG00000291042 PCCB AC007159.1 ENSG00000286396 ARMC8 MRPS22 AC110716.1 AC016933.1 ZBTB38 ENSG00000241526 AC131210.1 PLOD2 PLSCR1 PFN2 ENSG00000241947 ENSG00000244541 MBNL1 MBNL1-AS1
AC026347.1 AC117394.2 ENSG00000289885 ENSG00000290079 LINC02029 SCHIP1 TRIM59 TRIM59-IFT80 PPM1L ENSG00000260572 BCHE AC007849.1 MYNN LRRC34 LRRIQ4 RPL22L1 ENSG00000240704 NCEH1 AC108667.2 ECT2 MFN1 LINC03184 FXR1 DNAJC19 SOX2-OT
AC083801.2 ATP11B ENSG00000240063 MCCC1 MAP6D1 HTR3E FAM131A THPO ENSG00000289500 VPS8 C3orf70 MAP3K13 ETV5 DNAJB11 TBCCD1 FETUB ENSG00000233565 TPRG1 ENSG00000234076 ENSG00000289385 ENSG00000225742 LINC02048 ENSG00000231770 XXYLT1-AS1 XXYLT1
TNK2 ENSG00000224614 TFRC TM4SF19 ENSG00000273331 ZDHHC1P1 MELTF RUBCN FYTTD1 ZNF718 ZNF141 ENSG00000248564 PCGF3-AS2 FGFRL1 SPON2 MAEA SH3BP2 NOP14 GRK4 RGS12 DOK7 CYTL1 EVC2 MRFAP1L1 KIAA0232
TBC1D14 AC097382.3 SORCS2 MIR4274 AFAP1 SH3TC1 ENPP7P10 AC025539.1 ENSG00000288951 TAPT1 TAPT1-AS1 NACAP5 PACRGL ENSG00000289849 ADGRA3 PPARGC1A ENSG00000248444 SOD3 PI4K2B AC092436.3 RBPJ PCDH7 TBC1D1 ENSG00000248227 N4BP2
ENSG00000205794 AC095057.2 LIMCH1 TMEM33 ENSG00000249771 KCTD8 ATP10D ENSG00000286294 NIPAL1 CNGA1 OCIAD1 SGCB SNORA26 LNX1-AS1 LNX1 KDR TMEM165 SRD5A3-AS1 CRACD GRSF1 SDAD1 BMP2K RN7SL127P ANTXR2 CFAP299
HNRNPD ENSG00000272677 TMEM150C ENSG00000270842 SCD5 AC073840.1 HPSE WDFY3 WDFY3-AS2 ARHGAP24 PKD2 HERC5 SNCA GRID2 PDLIM5 MIR3684 H2AZ1 ENSG00000245322 NFKB1 AF213884.3 CISD2 TACR3 AC096577.1 NPNT MCUB
KRT19P3 RNU6-35P PITX2 ENSG00000228814 LOC102723896 NDST4 SNHG8 SNORA24 ENSG00000250938 ANXA5 TRPC3 TRPC3-AS1 BBS12 ENSG00000224786 AFG2A NUDT6 LINC01091 INTU HSPA4L MFSD8 ABHD18 JADE1 NDUFC1 NAA15 RAB33B
RAB33B-AS1 ENSG00000145391 AC112236.2 ENSG00000286320 ENSG00000245112 ANAPC10 ABCE1 ENSG00000285713 OTUD4 SMAD1 ENSG00000151611 ENSG00000249245 SLC10A7 ENSG00000288998 TMEM184C ENSG00000251298 ARHGAP10 RN7SL254P MIR4453HG MIR4453 TRIM2 ENSG00000288637 PLRG1 PDGFC GLRB
GRIA2 C4orf46 PPID FSTL5 FAM218A SPOCK3 CBR4 ENSG00000251445 SH3RF1 ENSG00000289249 SPATA4 ASB5 AGA DCTD WWC2-AS1 STOX2 LINC02363 ENSG00000271538 MIR4455 SNX25 CCDC110 ENSG00000249679 PDLIM3 SORBS2 AC107050.1
LINC02212 ANKRD33B NENFP3 DNAH5 OTULIN OTULIN-DT FBXL7 MYO10 LOC646012 GOLPH3 ENSG00000272086 LOC124900637 C1QTNF3 UGT3A1 SLC1A3 CPLANE1 CPLANE1-AS1 GHR PRELID3BP5 AC008875.3 ENSG00000177738 ENSG00000251131 ANXA2R NNT ENSG00000248092
ISL1-DT ISL1 PELO-AS1 MTREX DHX29 ENSG00000248727 GPBP1 ENSG00000289152 PDE4D ADAMTS6 TRIM23 TRAPPC13 SHLD3 TILRLS AC010280.1 ANKRA2 UTP15 HEXB ENC1 LHFPL2 ARSB ENSG00000213755 HOMER1 ENSG00000251675 ZFYVE16
ENSG00000289317 SSBP2 CCNH ENSG00000285190 LUCAT1 MCTP1 FABP5P5 AC099509.2 ERAP1 RIOK2 AC008883.3 RGMB FAM174A FAM174A-DT PAM MACIR LINC01950 FBXL17 ENSG00000286503 EPB41L4A-DT TMEM183AP6 KCNN2 CCDC112 RNU2-49P DMXL1
ENSG00000249494 TNFAIP8 SNX24 LOC107986448 LINC02240 AC116362.2 SELENOTP2 MEGF10 MEGF10-DT SLC12A2 ISOC1 RAPGEF6 LINC02863 ZCCHC10 ENSG00000287054 ENSG00000288758 AC010307.3 XTBD1 PCBD2 ENSG00000279799 PITX1-AS1 TGFBI SMAD5 ENSG00000274934 ENSG00000275646
ENSG00000277524 HNRNPA0 SIL1 PROB1 DNAJC18 UBE2D2 PURA LOC124900193 ANKHD1 ANKHD1-DT ANKHD1-EIF4EBP3 WDR55 PCDHB1 DIAPH1 AC005740.4 NDFIP1 FGF1 NR3C1 HMHB1 LARS1 GPR151 JAKMIP2 ADRB2 AFAP1L1 ARHGEF37
MIR378A CAMK2A ARSI ENSG00000254333 ENSG00000253852 TNIP1 ATP6V1G1P5 SPARC HAVCR2 MED7 AC025437.5 LINC01932 C1QTNF2 ZBED8 PANK3 UBTD2 LOC105377730 ERGIC1 AC008429.3 LINC01484 CPEB4 NSG2 LOC102724551 CLTB NSD1
LMAN2 DBN1 ENSG00000248996 DOK3 DDX41 MAPK9 MAPK9-DT CNOT6 TRIM7 AC008443.4 TRIM52 ENSG00000248275 GMDS GMDS-DT MYLK4 WRNIP1 SERPINB1 ENSG00000271361 ENSG00000288612 ENSG00000270477 F13A1 AL158817.1 ENSG00000238221 ENSG00000230570 RIOK1
CAGE1 BMP6 GCNT2 SMIM13 SIRT5 ENSG00000285639 5S_rRNA MIR4639 RNU6-1114P GMPR ATXN1 ENSG00000229931 STMND1 RBM24 ENSG00000287559 ENSG00000288812 KDM1B LNC-LBCS E2F3 CDKAL1 AL512380.1 ENSG00000260455 LOC105374971 ENSG00000219453 ALDH5A1
TDP2 ACOT13 C6orf62 LINC02828 H4C2 H3C2 H2BC5 ENSG00000289117 ENSG00000291338 H3C4 H3C7 AL031118.1 ZNF184 AL021918.5 H3C10 ZSCAN16 ZSCAN26 ENSG00000276302 ENSG00000289467 ENSG00000290051 ZSCAN12 PPP1R18 HLA-DOB LEMD2 HMGA1
BLTP3A FKBP5 CLPS LHFPL5 CDKN1A DINOL C6orf89 PI16 CMTR1 KCNK5 ENSG00000281969 APOBEC2 TFEB USP49 UBR2 TBCC BICRAL KLHDC3 MEA1 RRP36 CUL7 MRPL2 KLC4 DNPH1 TJAP1
MRPS18A LOC124901321 ENSG00000231881 SLC29A1 HSP90AB1 DRC5 AARS2 NUDT19P4 RUNX2 ENSG00000271857 ENPP4 AL035701.1 MCM3 EFHC1 GSTA4 RN7SK KLHL31 ENSG00000146147 DST ZNF451 KHDRBS2 AL160262.1 SLC25A6P6 SMAP1 OGFRL1
LINC00472 CGAS LOC101928516 COL12A1 FILIP1 IRAK1BP1 HMGN3 HMGN3-AS1 TTK RPSAP72 UBE3D ENSG00000230852 CEP162 PKMP3 SNHG5 RRAGD ANKRD6 ENSG00000226455 BACH2 ENSG00000260271 ENSG00000289988 ENSG00000224944 PNISR ENSG00000228506 SIM1
ENSG00000219088 MTRES1 SOBP SEC63 ENSG00000272476 FOXO3 SMPD2 PPIL6 FIG4 AK9 AMD1 REV3L TRAF3IP2-AS1 FYN FYN-DT ENSG00000281613 LINC02880 TSPYL1 DSE RWDD1 ENSG00000289304 RSPH4A ZUP1 SLC35F1 MCM9
AL137009.1 SMPDL3A TPD52L1 NCOA7 MED23 ENPP3 CCN2 LINC01013 EYA4 AL596188.1 IFNGR1 TNFAIP3 ENSG00000237499 TXLNB LINC01625 ENSG00000236822 HIVEP2 PEX3 ADAT2 RNA5SP221 PLAGL1 HYMAI AL024474.2 FBXO30 EPM2A-DT
RAB32 AL138916.1 STXBP5 AL033504.1 ENSG00000216906 AL078582.1 LINC02840 RGS17 CNKSR3 LOC101928868 ENSG00000288520 SYNJ2 SERAC1 GTF2H5 LINC02901 ENSG00000213076 LOC124901449 ENSG00000226032 WTAP IGF2R AL109933.5 LOC124901457 AL590286.2 PACRG-AS3 DKFZp451B082
QKI AL445307.1 Z97205.2 Z97205.1 ENSG00000217878 C6orf118 ENSG00000112541 LINC00602 RPS6KA2 PDGFA PDGFA-DT ENSG00000205971 CHST12 AC072054.1 GRID2IP C1GALT1 LOC100533631 COXFA4 AC007029.1 AC004160.1 THSD7A ARL4A ETV1 CRPPA ANKMY2
BZW2 TSPAN13 LOC105375170 ITGB8 ENSG00000285592 AC002480.2 TOMM7 ENSG00000286703 KLHL7 ENSG00000230658 ENSG00000232553 PALS2 OSBPL3 SPMIP4 ENSG00000290106 HOXA1 HOTAIRM1 ENSG00000276528 ENSG00000278020 ENSG00000236569 TAX1BP1 TAX1BP1-AS1 JAZF1 ENSG00000234336 CREB5
FKBP14 MTURN AC007036.3 ZNRF2 ENSG00000235859 ENSG00000196295 AQP1 GHRHR LSM5 ENSG00000237004 RP9P DPY19L1 ENSG00000287249 LINC03013 ENSG00000274328 AC083864.1 ANLN MATCAP2 ELMO1 RNU6-565P SFRP4 TRGV7 ENSG00000226212 TRG-AS1 TRGV5P
TRGV4 TRGV3 TRGV2 POU6F2-AS1 STK17A COA1 UBE2D4 LINC00957 ENSG00000285596 ENSG00000290758 ENSG00000279853 OGDH ZMIZ2 CCM2 ENSG00000290107 TNS3 FIGNL1 ENSG00000290114 LOC124901632 VSTM2A VSTM2A-OT1 LINC00174 RABGEF1 AC027644.3 TMEM248
SBDS AUTS2 SBDSP1 POM121 AC211476.2 ABHD11 ELN LIMK1 CLIP2 ENSG00000287815 POM121C ENSG00000289059 ZP3 MAGI2 MAGI2-AS3 CACNA2D1 PCLO ENSG00000232605 ELAPOR2 DMTF1 DMTF1-AS1 TMEM243 DBF4 SLC25A40 CLDN12
ENSG00000273299 CDK14 AC002456.1 PEX1 RBM48 VPS50 CASD1 ENSG00000231170 ENSG00000284627 LMTK2 TECPR1 BRI3 AC093799.1 ZNF394 ZKSCAN5 ZSCAN25 ZSCAN21 AC073842.1 GAL3ST4 SPACDR TSC22D4 LRCH4 FBXO24 SLC12A9 SLC12A9-AS1
ACHE TRIM56 SERPINE1 CLDN15 FIS1 LNCPRESS1 ENSG00000232445 MYL10 AC005086.2 SH2B2 LRRC17 LHFPL3 ENSG00000288914 ENSG00000289360 DUS4L COG5 DUS4L-BCAP29 CBLL1 CBLL1-AS1 LRRN3 ENSG00000243621 IMMP2L CAV2 CAV2-DT MET
CAPZA2 EIF3IP2 TSPAN12 RNA5SP241 IQUB NDUFA5 TMEM229A POT1 ENSG00000224897 ZNF800 ARF5 ENSG00000289434 TSPAN33 AHCYL2 NRF1 AC078846.1 CPA5 CPA1 CEP41 KLF14 AC016831.6 PLXNA4 EXOC4 AKR1B1 AKR1B10
BPGM CALD1 CNOT4 CREB3L2 KIAA1549 LUC7L2 AC083880.1 RNU6-797P TMEM178B TPK1 CNTNAP2 C7orf33 EZH2 LOC155060 SSPOP AC005586.2 REPIN1 ZNF775 ZNF775-AS1 ENSG00000289052 ASIC3 MIR671 PRKAG2 ENSG00000290095 PRKAG2-AS2
GALNT11 KMT2C FABP5P3 LMBR1 UBE3C DNAJB6 NCAPG2 LINC00689 AC007269.1 ENPP7P1 AC087269.3 RNU7-55P PPP1R3B ENSG00000248538 TNKS ENSG00000284724 MTMR7 PDGFRL PCM1 RPL35P6 SLC18A1 LZTS1 REEP4 PDLIM2 ENSG00000248235
TNFRSF10B TNFRSF10B-AS1 R3HCC1 LOC105379327 PTK2B CLU MIR6843 ENSG00000253560 PBK LOC100130612 SCARA5 ZNF395 EXTL3 EXTL3-AS1 INTS9 HMBOX1 RNA5SP260 KIF13B AC131254.2 WRN PURG MAK16 TTI2 SNORD13 EIF4EBP1
DDHD2 AC084024.4 AC087362.2 ENSG00000289104 LOC105379388 ANK1 ENSG00000271938 ENSG00000289603 SMIM19 FNTA ENSG00000253330 ENSG00000289275 ENSG00000253455 ENSG00000253702 SNAI2 ENSG00000288761 SNTG1 AC064807.2 AC064807.3 XKR4 NSMAF CHD7 ENSG00000271377 ASPH MIR4470
AC090577.1 TTPA PDE7A TRIM55 ENSG00000253623 VCPIP1 C8orf44-SGK3 SGK3 CSPP1 COPS5 SULF1 EYA1 MSC-AS1 MSC TERF1 RDH10-AS1 AC111149.1 UBE2W ENSG00000258677 ENSG00000286113 LY96 ENSG00000270866 LINC01109 LOC124902076 RPS5P5
AC009812.1 AC022778.1 PAG1 SNX16 LINC02235 RALYL E2F5 AC011773.1 ENSG00000260493 TMEM64 LOC124906712 NECAB1 C8orf88 RPL34P18 CDH17 DPY19L4 SDC2 LAPTM4B RPL30 ENSG00000288752 COX6C AC105328.1 RNF19A YWHAZ SLEAR
ENSG00000202360 AP001330.1 LOC101927245 ENSG00000250684 ENSG00000253669 AZIN1 ENSG00000289653 CTHRC1 RIMS2 ENSG00000253477 ENSG00000285982 ENSG00000253318 EIF3H UTP23 SAMD12 ENSG00000281641 TNFRSF11B SNTB1 ENSG00000272502 ENSG00000253819 TBC1D31 AC068228.3 TYW2 ENSG00000253111 ENSG00000253438
LOC105375753 PCAT2 MYC PVT1 ENSG00000278324 CYRIB ENSG00000253720 LOC124902026 TMEM71 ENSG00000289316 ZFAT-AS1 ENSG00000276140 ENSG00000277732 AC087045.2 KHDRBS3 TRAPPC9 SLC45A4 GLI4 MINCR NRBP2 HGH1 VPS28 COMMD5 KANK1 PLPP6
RCL1 JAK2 ERMP1 PTPRD ENSG00000288876 AL137017.1 ZDHHC21 FREM1 AL512643.2 PSIP1 CNTLN ACER2 AL391834.3 MTAP ENSG00000264545 ELAVL2 AL161628.1 CAAP1 RNA5SP280 C9orf72 RIGI CHMP5 BAG1 ANKRD18B ENSG00000234122
RNU4ATAC11P ENSG00000232983 GALT ENSG00000258728 IL11RA ATOSB GBA2 HINT2 HRCT1 ENSG00000290538 GLIPR2 GNE ENSG00000288571 AL512604.3 EBLN3P ZCCHC7 LOC105376034 POLR1E FRMPD1 DCAF10 ENSG00000223716 ENSG00000204860 ENSG00000237557 ENSG00000184523 TJP2
KLF9 ENSG00000289163 CEMIP2 ZFAND5 ENSG00000288865 NMRK1 PCSK5 PCA3 ENSG00000228248 PSAT1 TLE4 RNU6-1035P RNU4-29P IDNK UBQLN1 UBQLN1-AS1 GOLM1 AL161447.2 GAS1 GAS1RR LINC02872 ENSG00000219928 FBP2P1 ENSG00000225511 ENSG00000290644
CARD19 LOC101927993 FAM120AOS MIR23B MIR27B MIR3074 MIR24-1 ENSG00000223849 ENSG00000158169 PTCH1 AL161729.1 AL354861.3 ERCC6L2-AS1 ERCC6L2 ZNF367 AL133477.2 CDC14B ZNF510 TMOD1 CORO2A LOC124902232 AL359710.1 ERP44 INVS ENSG00000230161
SMC2 CT70 FKTN FKTN-AS1 ENSG00000234323 TMEM245 PTPN3 PALM2AKAP2 PALM2AKAP2-AS1 TXN MUSK LRRC37A5P DNAJC25 DNAJC25-GNG10 UGCG KIAA1958 ENSG00000230185 SNX30 SNX30-DT SLC31A2 RGS3 WHRN ATP6V1G1 TMEM268 TEX48
TNFSF15 ENSG00000234692 TRIM32 ASTN2 C5 CNTRL NDUFA8 MORN5 LHX6 RBM18 MRRF ZBTB6 GPR21 MIR181A2HG RABEPK LOC101929116 AL162391.1 ZBTB43 ANGPTL2 SLC2A8 NIBAN2 STXBP1 SH2D3C FPGS ENG
SLC25A25 URM1 CERCAM DYNC2I2 ZDHHC12 ENSG00000223478 LRRC8A PHYHD1 CRAT PTPA NTMT1 GPRACR NCS1 EXOSC2 ABL1 UCK1 AL160271.2 SETX GFI1B MIR548AW CACFD1 MYMK ADAMTSL2 AC002101.1 COL5A1
LINC02846 LOC107987142 QSOX2 CR392000.2 DKFZP434A062 INPP5E SEC16A NOTCH1 NALT1 SNHG7 SNORA17A SNORA17B ENSG00000281808 LCN10 AL807752.2 TMEM203 NDOR1 ENTPD8 ARSF STS PUDP MIR4767 ENSG00000282300 TBL1X SHROOM2
AC003666.1 LIMK2P1 ENSG00000288817 RAB9A TRAPPC2 GPM6B GEMIN8 ZRSR2 SYAP1 RBBP7 SCML1 ENSG00000227873 CDKL5 MBTPS2 ENSG00000289084 ACOT9 CXorf58 APOO GK TAB3 DMD AL121578.3 ENSG00000289068 MIR1587 AL592164.1
LINC03099 MED14 ENSG00000234636 USP9X CASK ENSG00000288759 NDUFB11 RBM10 USP11 ZNF41 ENSG00000188459 RBM3 AC115618.1 SUV39H1 TFE3 HUWE1 MAGEH1 MIR4536-2 MIR4536-1 ZC4H2 AR YIPF6 ENSG00000289038 STARD8 PJA1
LINC00269 LOC105373244 SLC7A3 JPX ENSG00000274430 ENSG00000276784 FTX NEXMIF MIR325HG BRWD3 LOC124905202 SH3BGRL HMGN5 APOOL ZNF711 SATL1 POF1B DRP2 BEX1 ENSG00000288597 TMSB15B ENSG00000231728 ZCCHC18 MORC4 PSMD10
ATG4A RTL9 PLS3 PLS3-AS1 WDR44 LONRF3 RNF113A NDUFA1 ZBTB33 LAMP2 CUL4B LOC105373334 XPNPEP2 ZNF280C FIRRE ENSG00000241418 RAP2C RAP2C-AS1 HS6ST2 MOSPD1 ZNF449 CROCCP1 FHL1 ENSG00000225125 ZIC3
IDS EOLA1-DT EOLA1 ENSG00000241489 TMEM185A MTMR1 VMA21 AF274853.1 GABRE ZNF185 HCFC1-AS1 MECP2 RPL10 AC245140.2 DNASE1L1 FUNDC2 ENSG00000283040 AL645608.2 NOC2L KLHL17 ISG15 LOC100288175 ENSG00000217801 AL645608.8 RNF223
C1orf159 SCNN1D TAS1R3 ENSG00000225905 ATAD3B ATAD3A MMP23B NADK PRKCZ LOC124903824 AL589739.1 PEX10 PRDM16-DT ARHGEF16 AL513320.1 ENSG00000227589 TP73 LINC01345 ENSG00000233304 AL805961.1 KCNAB2 CHD5 ICMT HES3 GPR153
TNFRSF25 PLEKHG5 PHF13 DNAJC11 RPL37P9 EIF2S3P1 AL358876.2 LOC124900452 ENSG00000270282 RERE RPL27P3 SLC2A5 GPR157 LINC02606 RNA5SP40 PGAM1P11 PGD CENPS CENPS-CORT AL139424.1 AL109811.1 CLCN6 RNU5E-4P AL357835.1 TNFRSF1B
MIR7846 MIR4632 AC254633.1 LOC107984918 LOC124900446 ENSG00000289380 ENSG00000215720 EFHD2 LOC124903852 DNAJC16 ENSG00000237301 DDI2 SPEN SPEN-AS1 ZBTB17 ENSG00000291077 AL109627.1 RPL22P3 NBPF1 MST1L ENSG00000290851 MFAP2 AL049569.1 ENSG00000230035 ENSG00000225387
KLHDC7A IFFO2 UBR4 EMC1-AS1 ENSG00000240490 TMCO4 RNF186-AS1 PLA2G2F ENSG00000226664 CDA SH2D5 AL663074.1 HP1BP3 ENSG00000236073 LINC02596 USP48 HSPG2 CELA3A LINC00339 LINC01635 ENSG00000289694 ENSG00000289692 LUZP1 ENSG00000289014 ZNF436
ZNF436-AS1 TCEA3 ASAP3 E2F2 LOC107984928 ELOA PITHD1 ELOA-AS1 GALE FUCA1 GRHL3 NIPAL3 SELENON ENSG00000255054 MTFR1L AL020996.1 ENSG00000223624 STMN1 MIR3917 PAFAH2 PDIK1L SH3BGRL3 RPS6KA1 LOC124904769 ARID1A
ZDHHC18 GPN2 GPATCH3 TRNP1 WDTC1 ENSG00000224311 TMEM222 SYTL1 MAP3K6 RPA2 ATP5IF1 ENSG00000290123 AL353622.2 SESN2 PHACTR4 TRNAU1AP SNHG12 SNORA44 SNORA16A EPB41 SRSF4 AL137857.1 LAPTM5 LINC01778 SNRNP40
ZCCHC17 SERINC2 ENSG00000235790 PTP4A2 LOC128031832 AL136115.3 TXLNA ENSG00000290045 HDAC1 AL109945.1 TSSK3 RBBP4 TSLIG1 S100PBP YARS1 RNF19B ENSG00000278997 ZNF362 AL513327.3 AL513327.1 RN7SKP16 PHC2 ZSCAN20 NCDN KIAA0319L
TFAP2E PSMB2 ADPRS THRAP3 FTLP18 LOC124904027 RPS29P6 ZC3H12A LITATS1 MIR6732 DNALI1 ENSG00000237749 RSPO1 MANEAL MTF1 ENSG00000230955 INPP5B SF3A3 MIR3659 ENSG00000238063 RRAGC RRAGC-DT AKIRIN1 BMP8A PABPC4
AL035404.2 HEYL NT5C1A HPCAL4 ENSG00000289711 BMP8B LOC101929536 TRIT1 TMCO2 ZMPSTE24 ENSG00000259943 COL9A2 SMAP2 ZFP69B ZFP69B-DT LOC100128362 AL391730.2 SLFNL1 RNA5SP45 AL445933.2 ENSG00000287587 RIMKLA CCDC30 PPIH P3H1
C1orf50 ENSG00000283580 TMEM269 ENSG00000288955 ATP6V0CP4 TMEM125 SZT2-AS1 MIR6735 HYI HYI-AS1 ARTN ATP6V0B ENSG00000285649 OOSP1P1 RNU6-369P TMEM53 ARMH1 KIF2C SNORD46 PLK3 DYNLT4 BTBD19 ENSG00000290041 PTCH2 ZSWIM5
TESK2 ENSG00000288208 TMEM69 KLHL27 LRRC41 UQCRH NSUN4 MOB3C EFCAB14-AS1 EFCAB14 LINC00853 ENSG00000225506 CMPK1 AL109659.2 SPATA6 DMRTA2 LINC01562 TTC39A TTC39A-AS1 ENSG00000232027 NRDC RAB3B KTI12 AL445685.1 ENSG00000285839
CC2D1B AL513218.2 COA7 ENSG00000264834 SLC1A7 CPT2 LRP8 ENSG00000225675 YIPF1 TCEANC2 AL357673.2 ENSG00000256407 PARS2 DHCR24 ENSG00000233203 AC096536.2 AL603840.1 PIGQP1 PLPP3 PRKAA2 LOC101926907 ENSG00000290013 HSD52 AC093424.1 NFIA-AS2
NFIA ENSG00000236646 KANK4 USP1 ENSG00000213703 ALG6 PGM1 ROR1-AS1 AL445205.1 CACHD1 RAVER2 ENSG00000233877 LINC01359 AK4 DNAJC6 ENSG00000290094 PDE4B SLC35D1 ENSG00000238139 DEPDC1 DEPDC1-AS1 LRRC7 AL353771.1 ZRANB2-DT ENSG00000271618
ENSG00000224149 LHX8 AC099786.1 RABGGTB SNORD45C MSH4 LOC100418965 ST6GALNAC5 PIGK ENSG00000289212 RN7SL370P MIGA1 RNA5SP21 DNAJB4 AC103591.3 ENSG00000213561 GIPC2 ENSG00000233333 RPL23P3 LINC01361 AL035706.1 PRKACB ENSG00000271576 MCOLN2 MCOLN3
SYDE2 BCL10 ENSG00000223653 AC092807.3 DDAH1 AC092807.2 COL24A1 HS2ST1 SELENOF AL121989.1 LINC02801 PKN2 PKN2-AS1 ENSG00000235308 GBP2 LRRC8C LRRC8C-DT ENSG00000271949 ZNF326 ENSG00000228175 ZNF644 TGFBR3 BRDT BTBD8 GFI1
EVI5 RPL5 ENSG00000229052 RN7SL692P GCLM ARHGAP29-AS1 AC093117.1 ENSG00000232857 ALG14 ENSG00000230434 AL445218.1 LOC100419654 DPYD PALMD FRRS1 RNU4-75P SLC71A1 ENSG00000288826 GPR88 AC093157.2 DPH5 DPH5-DT AC099567.1 RNPC3 RNPC3-DT
ENSG00000237460 NTNG1 ENSG00000289612 VAV3 VAV3-AS1 ENSG00000226822 SLC25A24 AL359258.2 ENSG00000280186 HENMT1 AL160171.1 PRPF38B ENSG00000290126 STXBP3 GPSM2 CLCC1 TAF13 MYBPHL SORT1 SYPL2 AMIGO1 GSTM1 GSTM3 AL160006.1 AL355990.2
RBM15 RBM15-AS1 LAMTOR5 LAMTOR5-AS1 KCNA2 LRIF1 AL360270.3 DENND2D CIMAP3 WDR77 ATP5PB ADORA3 INKA2 INKA2-AS1 LOC101928718 KCND3-IT1 KCND3 LOC124904812 CTTNBP2NL MOV10 SLC16A1 ENSG00000226419 DCLRE1B AP4B1 HIPK1
HIPK1-AS1 AL591742.2 SYT6 TRIM33 AMPD1 NGF LOC124904669 ENSG00000177173 CD58 LINC02868 ENSG00000226755 WARS2 WARS2-AS1 HAO2 HAO2-IT1 GAPDHP74 PHGDH ZNF697 ENSG00000223804 ENSG00000290569 RNVU1-4 ENSG00000290121 CD160 PIAS3 ANKRD35
ENSG00000244619 ITGA10 PEX11B GNRHR2 ENSG00000289565 RNVU1-6 ENSG00000233396 AC239799.2 ENSG00000287978 CHD1L ACP6 RNVU1-22 RNVU1-21 MIR5087 RNVU1-2 MIR6077 ENSG00000274020 ENSG00000280649 ENSG00000285062 PDE4DIP AC242842.1 ENSG00000284964 LINC00869 ENSG00000206828 SV2A
C1orf54 TARS2 FALEC ENSA LOC112268239 CTSS AL590133.1 ANXA9 MLLT11 GABPB2 TIPE2 TMOD4 PSMD4 RFX5 SELENBP1 CGN TUFT1 AL365436.2 CELF3 RIIAD1 RORC THEM4 AL450992.3 S100A10 AL450992.1
LCE3A LCEP3 KPRP SPRR2D S100A15A S100A5 BX470102.2 S100A1 S100A13 CHTOP NPR1 INTS3 GATAD2B LOC101928059 DENND4B ENSG00000289935 ATP8B2 AL162591.2 AL592078.1 ADAR ENSG00000289103 EFNA3 TRIM46 KRTCAP2 MUC1
GON4L ARHGEF2 ARHGEF2-AS1 LMNA BGLAP SMG5 MEF2D BCAN BCAN-AS2 AL590666.4 AL590666.3 MRPL24 LRRC71 LINC01704 ENSG00000227295 ENSG00000226949 AIM2 OR10J6P DUSP23 FCRL6 SNHG28 LOC124904434 IGSF9 KCNJ10 KCNJ9
PEA15 PEX19 CD84 NECTIN4 PFDN2 NIT1 FCER1G TOMM40L PCP4L1 MPZ FCGR2A DUSP12 MIR556 SH2D1B RGS4 LOC124904671 PBX1-AS1 LRRC52-AS1 TADA1 SFT2D2 LINC00970 ENSG00000289466 CCDC181 Z97200.1 MYOC
